# STAT family protein binding

Organism: Rattus norvegicus
Source: Gene Ontology annotations
Aspect: molecular function
Evidence codes: IEA electronic annotation; IPI physical interaction; ISO sequence orthology

Binding to a member of the signal transducers and activators of transcription (STAT) protein family. STATs are, as the name indicates, both signal transducers and transcription factors. STATs are activated by cytokines and some growth factors and thus control important biological processes including cell growth, cell differentiation, apoptosis and immune responses.

Genes annotated directly (5):
- Cebpa (CCAAT/enhancer binding protein alpha): enables, IEA
- Dtx3l (deltex E3 ubiquitin ligase 3L): enables, IEA; ISO
- Hsf1 (heat shock transcription factor 1): enables, IPI with Stat3 PMID:22426029
- Parp9 (poly (ADP-ribose) polymerase family, member 9): enables, IEA; ISO
- Spi1 (Spi-1 proto-oncogene): enables, IEA; ISO

Genes annotated directly: enables, ISO (7):
- H2bc9 (H2B clustered histone 9)
- Fam220a (family with sequence similarity 220, member A)
- Pparg (peroxisome proliferator-activated receptor gamma)
- H2bc12 (H2B clustered histone 12)
- Ptprt (protein tyrosine phosphatase, receptor type, T)
- Ep300 (EP300 lysine acetyltransferase)
- Ptpn2 (protein tyrosine phosphatase, non-receptor type 2)

Identifier: GO:0097677
Synonyms: signal transducers and activators of transcription family protein binding
Parent terms: is a RNA polymerase II-specific DNA-binding transcription factor binding
